Set: Conjunctival Telangiectasis
Species: Homo sapiens
Database: Harmonizome dataset DisGeNET Gene-Disease Associations
Link: https://www.disgenet.org/browser/0/1/0/C0239105
Set type: disease
Association: gene-disease associations curated from genetic association studies
Measurement: genetic association by data aggregation from genome-wide association and other genetic association studies

Genes (20):
- ACVRL1 (activin A receptor like type 1)
- ERCC3 (ERCC excision repair 3, TFIIH core complex helicase subunit)
- GNAQ (G protein subunit alpha q)
- DDB2 (damage specific DNA binding protein 2)
- MASP1 (MBL associated serine protease 1)
- XPC (XPC complex subunit, DNA damage recognition and repair factor)
- ERCC5 (ERCC excision repair 5, endonuclease)
- ENG (endoglin)
- CTSA (cathepsin A)
- ERCC2 (ERCC excision repair 2, TFIIH core complex helicase subunit)
- PCNA (proliferating cell nuclear antigen)
- PEX6 (peroxisomal biogenesis factor 6)
- SMAD4 (SMAD family member 4)
- SLC52A2 (solute carrier family 52 member 2)
- ERCC4 (ERCC excision repair 4, endonuclease catalytic subunit)
- GDF2 (growth differentiation factor 2)
- GLA (galactosidase alpha)
- RNF168 (ring finger protein 168)
- XPA (XPA, DNA damage recognition and repair factor)
- ATM (ATM serine/threonine kinase)
